Organism: Homo sapiens
Source: Harmonizome dataset HMDB Metabolites of Enzymes
Set type: metabolite
Association: protein-metabolite associations by manual literature curation
Measurement: association by literature curation

Genes (108):
- AGK (acylglycerol kinase)
- AKAP13 (A-kinase anchoring protein 13)
- ARAF (A-Raf proto-oncogene, serine/threonine kinase)
- ARHGAP29 (Rho GTPase activating protein 29)
- ARHGAP45 (Rho GTPase activating protein 45)
- ARHGEF2 (Rho/Rac guanine nucleotide exchange factor 2)
- ARHGEF28 (Rho guanine nucleotide exchange factor 28)
- AWAT1 (acyl-CoA wax alcohol acyltransferase 1)
- AWAT2 (acyl-CoA wax alcohol acyltransferase 2)
- BRAF (B-Raf proto-oncogene, serine/threonine kinase)
- CDC42BPA (CDC42 binding protein kinase alpha)
- CDC42BPB (CDC42 binding protein kinase beta)
- CDC42BPG (CDC42 binding protein kinase gamma)
- CDIPT (CDP-diacylglycerol--inositol 3-phosphatidyltransferase)
- CDS1 (CDP-diacylglycerol synthase 1)
- CDS2 (CDP-diacylglycerol synthase 2)
- CEL (carboxyl ester lipase)
- CHPT1 (choline phosphotransferase 1)
- CIT (citron rho-interacting serine/threonine kinase)
- DAGLA (diacylglycerol lipase alpha)
- DAGLB (diacylglycerol lipase beta)
- DEF8 (differentially expressed in FDCP 8 homolog)
- DGAT1 (diacylglycerol O-acyltransferase 1)
- DGAT2 (diacylglycerol O-acyltransferase 2)
- DGAT2L6 (diacylglycerol O-acyltransferase 2 like 6)
- DGKA (diacylglycerol kinase alpha)
- DGKB (diacylglycerol kinase beta)
- DGKD (diacylglycerol kinase delta)
- DGKE (diacylglycerol kinase epsilon)
- DGKG (diacylglycerol kinase gamma)
- DGKH (diacylglycerol kinase eta)
- DGKI (diacylglycerol kinase iota)
- DGKK (diacylglycerol kinase kappa)
- DGKQ (diacylglycerol kinase theta)
- GAL3ST1 (galactose-3-O-sulfotransferase 1)
- GMIP (GEM interacting protein)
- KSR1 (kinase suppressor of ras 1)
- KSR2 (kinase suppressor of ras 2)
- LIPC (lipase C, hepatic type)
- LIPE (lipase E, hormone sensitive type)
- LIPF (lipase F, gastric type)
- LIPG (lipase G, endothelial type)
- LPL (lipoprotein lipase)
- MOGAT1 (monoacylglycerol O-acyltransferase 1)
- MOGAT2 (monoacylglycerol O-acyltransferase 2)
- MOGAT3 (monoacylglycerol O-acyltransferase 3)
- MYO9B (myosin IXB)
- PCYT1A (phosphate cytidylyltransferase 1A, choline)
- PGS1 (phosphatidylglycerophosphate synthase 1)
- PITPNM1 (phosphatidylinositol transfer protein membrane associated 1)
- PLCB1 (phospholipase C beta 1)
- PLCB2 (phospholipase C beta 2)
- PLCB3 (phospholipase C beta 3)
- PLCB4 (phospholipase C beta 4)
- PLCD1 (phospholipase C delta 1)
- PLCD3 (phospholipase C delta 3)
- PLCD4 (phospholipase C delta 4)
- PLCE1 (phospholipase C epsilon 1)
- PLCG1 (phospholipase C gamma 1)
- PLCG2 (phospholipase C gamma 2)
- PLCH1 (phospholipase C eta 1)
- PLCH2 (phospholipase C eta 2)
- PLCZ1 (phospholipase C zeta 1)
- PLEKHM1 (pleckstrin homology and RUN domain containing M1)
- PLEKHM3 (pleckstrin homology domain containing M3)
- PLPP1 (phospholipid phosphatase 1)
- PLPP2 (phospholipid phosphatase 2)
- PLPP3 (phospholipid phosphatase 3)
- PNLIP (pancreatic lipase)
- PNLIPRP1 (pancreatic lipase related protein 1)
- PNLIPRP2 (pancreatic lipase related protein 2 (gene/pseudogene))
- PNLIPRP3 (pancreatic lipase related protein 3)
- PNPLA2 (patatin like domain 2, triacylglycerol lipase)
- PNPLA3 (patatin like domain 3, 1-acylglycerol-3-phosphate O-acyltransferase)
- PNPLA4 (patatin like domain 4, phospholipase and triacylglycerol lipase)
- PRKCA (protein kinase C alpha)
- PRKCB (protein kinase C beta)
- PRKCD (protein kinase C delta)
- PRKCE (protein kinase C epsilon)
- PRKCG (protein kinase C gamma)
- PRKCH (protein kinase C eta)
- PRKCI (protein kinase C iota)
- PRKCQ (protein kinase C theta)
- PRKCZ (protein kinase C zeta)
- PRKD1 (protein kinase D1)
- PRKD2 (protein kinase D2)
- PRKD3 (protein kinase D3)
- RAF1 (Raf-1 proto-oncogene, serine/threonine kinase)
- RAPGEF2 (Rap guanine nucleotide exchange factor 2)
- RASGRP1 (RAS guanyl releasing protein 1)
- RASGRP2 (RAS guanyl releasing protein 2)
- RASGRP4 (RAS guanyl releasing protein 4)
- RASSF1 (Ras association domain family member 1)
- ROCK1 (Rho associated coiled-coil containing protein kinase 1)
- ROCK2 (Rho associated coiled-coil containing protein kinase 2)
- SGMS1 (sphingomyelin synthase 1)
- SGMS2 (sphingomyelin synthase 2)
- SLC27A1 (solute carrier family 27 member 1)
- STAC3 (SH3 and cysteine rich domain 3)
- TNS2 (tensin 2)
- TRPC3 (transient receptor potential cation channel subfamily C member 3)
- TRPC6 (transient receptor potential cation channel subfamily C member 6)
- TRPC7 (transient receptor potential cation channel subfamily C member 7)
- UNC13A (unc-13 homolog A)
- UNC13B (unc-13 homolog B)
- UNC13C (unc-13 homolog C)
- VAV2 (vav guanine nucleotide exchange factor 2)
- VAV3 (vav guanine nucleotide exchange factor 3)

Gene list: DG(20:3n9/0:0/20:5n3)
Link: http://www.hmdb.ca/metabolites/HMDB56248
